Organism: Escherichia coli K-12
Source: Gene Ontology annotations
Aspect: biological process
Evidence codes: IBA biological aspect of ancestor; IEA electronic annotation

Genes annotated directly (2):
- asd (aspartate-semialdehyde dehydrogenase): involved in, IEA
- ilvA (threonine deaminase): involved in, IEA; IBA

GO term: L-isoleucine biosynthetic process
The chemical reactions and pathways resulting in the formation of L-isoleucine.
Identifier: GO:1901705
Synonyms: L-isoleucine anabolism; L-isoleucine biosynthesis; L-isoleucine formation; L-isoleucine synthesis
Parent terms: is a aspartate family amino acid biosynthetic process; is a branched-chain amino acid biosynthetic process
